GO term: methylenetetrahydrofolate dehydrogenase (NADP+) activity
Species: Dictyostelium discoideum
Database: Gene Ontology annotations
Description: Catalysis of the reaction: (6R)-5,10-methylene-5,6,7,8-tetrahydrofolate + NADP+ = (6R)-5,10-methenyltetrahydrofolate + NADPH.
Identifier: GO:0004488
Parent terms: is a oxidoreductase activity, acting on the CH-NH group of donors, NAD or NADP as acceptor
Aspect: molecular function
Evidence codes: IBA biological aspect of ancestor; IEA electronic annotation; ISS sequence or structural similarity

Genes annotated directly (3):
- thfA (methylenetetrahydrofolate dehydrogenase (NAD+)): enables, IEA
- DDB_G0283121 (methenyl tetrahydrofolate cyclohydrolase / NADP-dependent methylene H4F dehydrogenase): enables, IEA; IBA
- DDB_G0280291 (methenyl tetrahydrofolate cyclohydrolase / NADP-dependent methylene H4F dehydrogenase): enables, IEA; ISS; IBA
